Transcription factor: ZNF750 (zinc finger protein 750)
Species: Homo sapiens
Database: TransmiR v3, ChIP-seq

Level 1: binding at a predicted promoter (81):
hsa-mir-181c, hsa-mir-3619, hsa-mir-1278, hsa-mir-4763, hsa-mir-4312, hsa-mir-12121, hsa-mir-606, hsa-mir-5689, hsa-mir-614, hsa-mir-3181, hsa-mir-4258, hsa-mir-4733, hsa-mir-937, hsa-mir-4761, hsa-mir-6516, hsa-mir-4729, hsa-mir-6801, hsa-mir-4256, hsa-mir-33b, hsa-mir-4434, hsa-mir-1305, hsa-mir-711, hsa-mir-6767, hsa-mir-6513, hsa-mir-4754,
hsa-mir-4438, hsa-mir-12117, hsa-mir-6777, hsa-mir-933, hsa-mir-8073, hsa-mir-4260, hsa-mir-12136, hsa-mir-6727, hsa-mir-6882, hsa-mir-7703, hsa-mir-4767, hsa-mir-6734, hsa-mir-6791, hsa-mir-1282, hsa-mir-378h, hsa-mir-3122, hsa-mir-12118, hsa-mir-548e, hsa-mir-8059, hsa-mir-6509, hsa-mir-1976, hsa-mir-3677, hsa-mir-6815, hsa-mir-9898, hsa-mir-335,
hsa-mir-3615, hsa-mir-4323, hsa-mir-1293, hsa-let-7a-3, hsa-mir-4259, hsa-mir-569, hsa-mir-10393, hsa-mir-6729, hsa-mir-6737, hsa-mir-6798, hsa-mir-10394, hsa-mir-26b, hsa-mir-582, hsa-mir-4713, hsa-mir-6721, hsa-mir-1277, hsa-mir-6881, hsa-mir-378d-2, hsa-let-7b, hsa-mir-603, hsa-mir-6833, hsa-mir-6892, hsa-mir-6756, hsa-mir-3646, hsa-mir-4511,
hsa-mir-6827, hsa-mir-4326, hsa-mir-181d, hsa-mir-940, hsa-mir-4505, hsa-mir-9-3

Level 2: binding at a promoter supported by high-throughput data (19):
- hsa-mir-6510
- hsa-mir-4485
- hsa-mir-936
- hsa-mir-1255b-2
- hsa-mir-6866
- hsa-mir-4721
- hsa-mir-4452
- hsa-mir-6812
- hsa-mir-4765
- hsa-mir-6844
- hsa-mir-571
- hsa-mir-6853
- hsa-mir-3121
- hsa-mir-5001
- hsa-mir-4424
- hsa-mir-6852
- hsa-mir-103a-2
- hsa-mir-922
- hsa-mir-22
